GO term: mitotic spindle assembly checkpoint signaling
Species: Xenopus tropicalis
Database: Gene Ontology annotations
Description: A mitotic cell cycle checkpoint that delays mitotic sister chromatid separation and consequently the mitotic metaphase/anaphase transition until the spindle is correctly assembled and chromosomes are attached to the spindle. Spindle assembly checkpoint signaling begins with the activated Mph family kinase, and results in the inhibition of the Anaphase Promoting Complex and its activator Sleepy/Cdc20 by the mitotic checkpoint complex (MCC).
Identifier: GO:0007094
Synonyms: mitotic cell cycle spindle assembly checkpoint; mitotic checkpoint; mitotic spindle assembly checkpoint; mitotic spindle assembly checkpoint signalling; signal transduction involved in mitotic cell cycle spindle assembly checkpoint; signal transduction involved in mitotic spindle assembly checkpoint
Parent terms: is a negative regulation of mitotic metaphase/anaphase transition; is a spindle assembly checkpoint signaling; is a mitotic spindle checkpoint signaling
Aspect: biological process
Evidence codes: IBA biological aspect of ancestor; IEA electronic annotation; ISS sequence or structural similarity

Genes annotated directly (3):
- zwilch (zwilch kinetochore protein): acts upstream of or within, ISS | involved in, IBA
- spdl1 (spindle apparatus coiled-coil protein 1): acts upstream of or within, IEA
- klhl22 (kelch like family member 22): acts upstream of or within, ISS

Genes annotated directly: acts upstream of or within, IEA | involved in, IBA (4):
- bub1 (BUB1 mitotic checkpoint serine/threonine kinase)
- bub1b (BUB1B, mitotic checkpoint serine/threonine kinase)
- mad1l1 (mitotic arrest deficient 1 like 1)
- tex14 (testis expressed 14, intercellular bridge forming factor)

Genes annotated directly: involved in, IBA (6):
bub3, kntc1, mad2l1, ttk, znf207, zw10
